# SIX5 (SIX homeobox 5)

Organism: Homo sapiens
Source: ChEA3 tissue library, innate immunity
Content: genes co-expressed with the factor in samples of this tissue

Co-expressed genes (300):
IKZF4 ZC3H7B MMP25 VAX2 BCL9L GLIS2 CABIN1 ARHGEF17 RAB5B KIAA1671 FSCN1 SCRIB PALLD CSF2RB NR2F6 FASN CD1B MINK1 MYO1C ZBTB46 PITPNM1 SPINT2 MOCOS NET1 PEA15
AGRN PRRX2 KCTD17 MAP3K13 C3orf18 TIFAB AP2A1 QSOX1 AUH SPRED2 FBXL19 CD1E DMWD TRIM28 CISH H6PD FILIP1L GJD3 DPP9 WNT5B RRP1B ADAM12 ANXA3 CCL22 ANO9
ZDHHC18 BMAL2 PRR12 KIF2A TBC1D13 WNT5A FOXJ2 SLX4 ATP6V1B1 HOMER2 ADAM19 HDGF TMEM132A LMNB2 SREBF1 MCM3AP CSNK1G2 PPP1R16A NTN1 SLC9A5 LY75 GALNT18 PACS1 RP3-339A18.3 SYNGR3
LAMP3 REPIN1 MGRN1 SRPX2 PYGO2 SYMPK USP20 PPP1R14A ESPNL CYP4Z1 MYPOP NUB1 AGFG2 LRFN3 GUCA1A SAMD10 SF3A1 TOR4A RHO IL13RA1 CGN SCN11A MEN1 CCL17 AGPAT1
CLDN1 LYPD3 MT1B SNAPC4 SREBF2 PARM1 CREBL2 XPO6 UBQLN4 ACTN4 PPP1R18 NPR1 MST1R GP1BA ZBED10P FZD2 SEPTIN8 EFEMP2 CD207 FADS2 UBAP2L KB-1125A3.14 RP11-805F19.4 NUDT19P3 CNOT10
TACSTD2 MARVELD1 NCOR2 WIZ IGSF8 LORICRIN RFXAP FLOT2 ZSWIM4 ISYNA1 ATXN7L3 HYAL3 H1-0 FKBP1B SLC7A2 CDR2L GLYR1 SEPHS1 PKN3 FOXE3 TMEM185A OR2I1 CD1A ZER1 SACK1B
LDHAP7 TSC22D4 IL32 CCNG2 CREB3L1 LAD1 SEMA7A GUCA2B MAOA GYS1 SPRY4 MAN1C1 TLE1P1 PFKL RP11-831H9.11 CTNNAL1 PKD2 PPP2R5D PFKP KCNN1 ADAMTSL4 NAV1 RAC1 RAB11FIP5 LDHAP3
EBF4 ZFP69 VASH1 ANKRD52 SUFU PELP1 PRRC2A TRAF7 KDM2B SNX33 SLC39A8 AKIRIN1 TNRC18 NRG2 ZNF512B RP1-152L7.5 RNF208 RASSF4 SIGLEC10 PXN AJM1 GPT FOXQ1 SSH3 GPR157
GPR171 MLLT6 MTHFD1L MT1H PANX2 MOB3A UBD HPS5 DIPK1A OR1F1 PRPS1 TMEM102 VCL MARCKSL1 RAC3 JCAD EPS8L1 PIK3R2 MYH9 SPATA9 RAB15 AJUBA TLE5 CPSF1 CPOX
SASH1 ITPRIPL1 KREMEN1 CACNG6 MMP12 RNF44 AP000351.13 C1orf115 SERPINH1 BIRC3 HR RP11-392E22.9 ST3GAL2 TBC1D10B WWC2 TAPT1 KB-1125A3.13 TAL1 CBLN3 GPR107 ITPRIPL2 SNX18P26 GSE1 PVR AGPAT3
TRIM8 QPRT FOXD4 SPINT1 UGP2 SLC25A23 EPB41L2 IGF2BP1 FIBCD1 IL17REL PARVA MAZ DHRS11 RAMP1 RAB30 GSN ZMIZ2 FAM222B LRRC61 PRPF38AP2 CGNL1 KIFC2 MT1F CMIP LRP10
SPHK2 SLC27A3 RP11-757O6.6 CNOT12 DDX42 ZFAND3 LPAR1 FBXO46 SACK1H CD226 TRIM10 PLD2 KHSRP LARP1 PRSS3 YPEL5 RP11-229P13.27 CC2D1A PLEKHA5 NOL4L C1RL CIC CDK2 SLC39A14 MT1G
